microRNA set: mir-484
Organism: Homo sapiens
Source: miEAA, miRBase Family precursor

microRNAs (1):
- hsa-mir-484
